# Exc L5 Themis Vill (id:219)

Organism: Homo sapiens
Source: Enrichr library HuBMAP ASCT plus B augmented w RNAseq Coexpression
Set type: marker genes of a cell type
Resource: https://hubmapconsortium.github.io/ccf-asct-reporter/

Genes (101):
ADAMTS1 ADAMTS3 ADAMTS9 ADAMTSL1 ADGRL2 ADGRL3 ANGPTL2 ANK2 ANTXR1 ASXL3 BOC CACHD1 CACNA2D1 CALD1 CDH11 CHRDL1 CNN3 CNRIP1 COL11A1 COL14A1 COL1A2 COL3A1 COL4A1 COL4A2 CPE
CRISPLD1 CSRNP3 DACH1 DCLK1 DENND2A DKK3 DPYSL3 DZIP1 EDIL3 EDNRA EDNRB EFNB2 FAM13C FAT4 FBN1 FBXL7 FIBIN FRZB FSTL1 GJA1 GLI3 GPC6 GUCY1A2 ID4 IGFBP5
KCNT2 KDR LAMA4 LDB2 LOC101927389 LRCH2 LUM MAP1B MAP6 MFAP4 MMP2 MPDZ MXRA5 NES NLGN1 NTM PAMR1 PARD3B PCDH17 PCDH18 PCDH19 PDGFRA PDZRN3 PLPPR4 POSTN
PRICKLE2 PRKG1 PRRX1 PTN PTPRD ROBO2 RUNX1T1 SEMA6D SFRP1 SLIT2 SNCAIP SPARC ST6GALNAC5 SULF1 TCEAL7 TMEM200C TMEM47 TNC TRIL TRIM2 TSPAN11 UNC5C WLS ZNF423 ZNF521
ZNF608
